Organism: Homo sapiens
Source: DisGeNET, all sources
Class: Disease or Syndrome

Score 0.1 to 0.3 (1):
MPO

Score below 0.1, mostly text-mined (23):
TNF, PLAT, IL6, PTGS2, ALB, CXCL8, MT-CO2, MTCO2P12, IL1B, TRPV3, LTA4H, LTB, MMP2, P2RX4, PPARA, PTPRC, RPS3, TLR2, PLA2G2D, SGSM3, SMIM10L2A, SMIM10L2B, PERCC1

Disease: Oedema auricular
UMLS: C0239211
